# PMC6697957 F5

Organism: Homo sapiens
Source: Enrichr library PFOCR Pathways 2023
Set type: genes read from a pathway figure of a published paper
Resource: https://pfocr.wikipathways.org/

Genes (11):
- APC (APC regulator of Wnt signaling pathway)
- BMP2 (bone morphogenetic protein 2)
- COL1A2 (collagen type I alpha 2 chain)
- DKK2 (dickkopf Wnt signaling pathway inhibitor 2)
- LRP5 (LDL receptor related protein 5)
- LRP6 (LDL receptor related protein 6)
- SMAD1 (SMAD family member 1)
- SMAD2 (SMAD family member 2)
- SMAD3 (SMAD family member 3)
- SMAD5 (SMAD family member 5)
- WNT5A (Wnt family member 5A)

Study: PMC6697957
